response to growth factor
Homo sapiens, miEAA, miRPathDB GO Biological process mature

microRNAs (109):
hsa-miR-30a-5p, hsa-miR-155-5p, hsa-miR-181a-5p, hsa-miR-148a-3p, hsa-miR-133a-5p, hsa-miR-200b-3p, hsa-miR-218-5p, hsa-miR-22-3p, hsa-miR-29c-3p, hsa-miR-183-5p, hsa-miR-26b-5p, hsa-miR-744-5p, hsa-miR-222-3p, hsa-miR-125b-5p, hsa-miR-200c-3p, hsa-miR-195-5p, hsa-miR-30a-3p, hsa-miR-152-3p, hsa-miR-18a-5p, hsa-miR-34b-5p, hsa-miR-9-5p, hsa-miR-125b-1-3p, hsa-miR-647, hsa-miR-185-5p, hsa-miR-205-5p,
hsa-miR-92a-3p, hsa-miR-199a-3p, hsa-miR-625-3p, hsa-miR-126-3p, hsa-miR-29b-3p, hsa-miR-376c-3p, hsa-miR-144-3p, hsa-miR-590-5p, hsa-miR-451a, hsa-miR-130b-3p, hsa-miR-200a-3p, hsa-miR-103a-3p, hsa-miR-128-2-5p, hsa-miR-130a-3p, hsa-miR-221-3p, hsa-miR-329-5p, hsa-miR-17-5p, hsa-miR-135b-5p, hsa-miR-34a-5p, hsa-miR-128-3p, hsa-miR-132-3p, hsa-miR-214-3p, hsa-miR-4691-5p, hsa-miR-15a-5p, hsa-miR-138-5p,
hsa-miR-23a-3p, hsa-miR-300, hsa-miR-429, hsa-miR-194-5p, hsa-let-7c-5p, hsa-miR-31-3p, hsa-miR-34a-3p, hsa-miR-146a-5p, hsa-miR-1-3p, hsa-miR-23b-3p, hsa-miR-19a-3p, hsa-miR-199a-5p, hsa-miR-27b-3p, hsa-miR-495-3p, hsa-miR-487b-3p, hsa-miR-4328, hsa-miR-181c-5p, hsa-miR-21-5p, hsa-miR-27a-3p, hsa-miR-424-5p, hsa-miR-101-3p, hsa-miR-378a-3p, hsa-miR-105-5p, hsa-miR-33b-5p, hsa-miR-140-5p,
hsa-miR-15b-5p, hsa-miR-16-5p, hsa-miR-574-3p, hsa-miR-19b-3p, hsa-miR-4799-5p, hsa-miR-96-5p, hsa-miR-202-3p, hsa-miR-133a-3p, hsa-miR-34c-5p, hsa-miR-494-3p, hsa-miR-296-5p, hsa-miR-497-5p, hsa-miR-32-5p, hsa-miR-125a-5p, hsa-miR-106a-5p, hsa-miR-204-5p, hsa-miR-33a-5p, hsa-miR-27a-5p, hsa-miR-4441, hsa-miR-128-1-5p, hsa-miR-182-5p, hsa-miR-124-3p, hsa-miR-133b, hsa-miR-135a-5p, hsa-miR-3678-3p,
hsa-miR-145-5p, hsa-miR-181b-5p, hsa-miR-200a-5p, hsa-miR-29a-3p, hsa-miR-206, hsa-miR-26a-5p, hsa-miR-25-3p, hsa-miR-186-5p, hsa-miR-203a-3p
